Disease: autosomal recessive nonsyndromic deafness 4
Species: Homo sapiens
Database: Alliance of Genome Resources disease annotations
Description: An autosomal recessive nonsyndromic deafness that has material basis in mutation in the SLC26A4 gene on chromosome 7q22.
Identifier: DOID:0110498
Synonyms: autosomal recessive deafness 4; AUTOSOMAL RECESSIVE NONSYNDROMIC HEARING LOSS 4; DFNB4; ENLARGED VESTIBULAR AQUEDUCT SYNDROME; FOXI1-RELATED CONDITION; neurosensory nonsyndromic recessive deafness 4
Parent terms: is a enlarged vestibular aqueduct; is a autosomal recessive nonsyndromic deafness
Evidence codes: IAGP association of genotype and phenotype

Associated genes (3):
- KCNJ10 (potassium inwardly rectifying channel subfamily J member 10): implicated, IAGP
- SLC26A4 (solute carrier family 26 member 4): implicated, IAGP PMID:11317356; IAGP PMID:19509082; IAGP PMID:18167283; 1 more
- FOXI1 (forkhead box I1): implicated, IAGP
